PTPRF (Homo sapiens): relations recorded in MSigDB transcription factor motif sets

PTPRF has its expression controlled by ARNT; HIF1A; MAZ; MYC; PAX4; SREBF1; ZEB1.